Gene list: dauer larval development (GO:0040024)
Species: Caenorhabditis elegans
Database: WormEnrichr library GO Biological Process 2018
Set type: genes annotated to a Gene Ontology biological process

Genes (95):
- aap-1 (SH2 domain-containing protein)
- age-1 (Phosphatidylinositol 3-kinase age-1)
- atg-18 (Autophagy-related protein 18)
- atg-7 (Ubiquitin-like modifier-activating enzyme ATG7)
- atp-2 (ATP synthase subunit beta, mitochondrial)
- bar-1 (Beta-catenin/armadillo-related protein 1)
- bec-1 (Beclin homolog)
- blmp-1 (B lymphocyte-induced maturation protein 1 homolog)
- catp-1 (Cation-transporting P-type ATPase N-terminal domain-containing protein)
- che-11 (WD_REPEATS_REGION domain-containing protein)
- che-2 (WD_REPEATS_REGION domain-containing protein)
- che-3 (Cytoplasmic dynein 2 heavy chain 1)
- daf-1 (Cell surface receptor daf-1)
- daf-11 (Receptor-type guanylate cyclase daf-11;guanylate cyclase)
- daf-12 (Nuclear hormone receptor HR3;Nuclear hormone receptor family member daf-12)
- daf-14 (Smad-related protein daf-14)
- daf-15 (Raptor N-terminal CASPase-like domain-containing protein)
- daf-16 (Forkhead box protein O)
- daf-18 (Phosphatidylinositol 3,4,5-trisphosphate 3-phosphatase and dual-specificity protein phosphatase daf-18)
- daf-2 (Insulin-like receptor subunit beta;Protein kinase domain-containing protein;receptor protein-tyrosine kinase)
- daf-22 (Non-specific lipid-transfer protein-like 2)
- daf-25 (Dauer abnormal formation protein 25)
- daf-28 (uncharacterized protein)
- daf-3 (Smad protein daf-3)
- daf-31 (N-alpha-acetyltransferase daf-31)
- daf-37 (G-protein coupled receptor daf-37)
- daf-38 (G-protein coupled receptor daf-38)
- daf-4 (Cell surface receptor daf-4;Serine/threonine-protein kinase receptor;receptor protein serine/threonine kinase)
- daf-5 (Ski protein homolog)
- daf-7 (Dauer larva development regulatory growth factor daf-7)
- daf-8 (Smad protein daf-8)
- daf-9 (3-ketosteroid oxygenase;Cytochrome P450)
- dao-5 (Nucleolar protein dao-5)
- dhs-28 (Ketoreductase domain-containing protein)
- dyf-11 (TRAF3-interacting protein 1)
- eak-4 (Protein eak-4)
- eak-6 (Tyrosine-protein phosphatase non-receptor type eak-6)
- fbxl-1 (F-box/LRR-repeat protein fbxl-1)
- fsn-1 (F-box/SPRY domain-containing protein 1)
- ftt-2 (14-3-3 domain-containing protein;14-3-3-like protein 2)
- glp-1 (glp-1/Notch intracellular domain)
- gpa-3 (Guanine nucleotide-binding protein alpha-3 subunit)
- hcf-1 (Host cell factor homolog hcf-1)
- hen-1 (HEsitatioN behavior)
- hid-1 (Protein HID1)
- hlh-13 (Helix-loop-helix protein 13)
- hsf-1 (Heat shock transcription factor hsf-1)
- hsp-90 (Heat shock protein 90)
- ifta-2 (Intraflagellar transport associated protein 2)
- ins-17 (Insulin-like peptide 17)
- ins-18 (INSulin related)
- ins-3 (putative insulin-like peptide beta-type 3)
- ins-4 (putative insulin-like peptide beta-type 1)
- ins-5 (Putative insulin-like peptide beta-type 6)
- ins-6 (putative insulin-like peptide beta-type 5)
- ist-1 (IRS-type PTB domain-containing protein)
- kin-29 (Serine/threonine-protein kinase kin-29)
- lag-1 (Suppressor of hairless protein homolog)
- lag-2 (Protein lag-2)
- lgg-1 (Protein lgg-1)
- lin-12 (lin-12/Notch intracellular domain)
- mrp-1 (ABC-type glutathione-S-conjugate transporter)
- natc-1 (Protein MAK10 homolog)
- natc-2 (N-terminal methionine N(alpha)-acetyltransferase NatC)
- ncr-1 (NPC intracellular cholesterol transporter 1 homolog 1)
- ncr-2 (NPC intracellular cholesterol transporter 1 homolog 2)
- nuo-1 (NADH dehydrogenase)
- oga-1 (protein O-GlcNAcase)
- ogt-1 (UDP-N-acetylglucosamine--peptide N-acetylglucosaminyltransferase;protein O-GlcNAc transferase)
- osm-1 (Intraflagellar transport protein osm-1)
- osm-3 (Osmotic avoidance abnormal protein 3)
- osm-5 (Intraflagellar transport protein 88 homolog)
- pdk-1 (3-phosphoinositide-dependent protein kinase 1)
- pkc-1 (Protein kinase C;Protein kinase C-like 1B)
- pptr-1 (Serine/threonine-protein phosphatase 2A regulatory subunit pptr-1)
- sca-1 (Calcium-transporting ATPase)
- scd-2 (ALK tyrosine kinase receptor homolog scd-2)
- sir-2.1 (NAD-dependent protein deacetylase sir-2.1)
- sma-4 (Dwarfin sma-4;MH2 domain-containing protein)
- sma-5 (Mitogen-activated protein kinase sma-5;Protein kinase domain-containing protein)
- sma-6 (Serine/threonine-protein kinase receptor sma-6)
- soc-1 (Multisubstrate adapter protein soc-1)
- srbc-64 (Serpentine Receptor, class BC (Class B-like))
- srbc-66 (Serpentine Receptor, class BC (Class B-like))
- srg-36 (Serpentine receptor class gamma)
- srg-37 (Serpentine receptor class gamma)
- sta-1 (Signal transducer and activator of transcription 1)
- strd-1 (STE20-related kinase adapter protein strd-1)
- tatn-1 (Tyrosine aminotransferase)
- tax-6 (Serine/threonine-protein phosphatase 2B catalytic subunit)
- tph-1 (Biopterin-dependent aromatic amino acid hydroxylase family profile domain-containing protein)
- ttx-3 (LIM/homeobox protein ttx-3)
- unc-119 (Protein unc-119)
- unc-3 (Transcription factor unc-3)
- unc-51 (Serine/threonine-protein kinase unc-51)
